# PCF11 (PCF11 cleavage and polyadenylation factor subunit) (part 2 of 2)

Organism: Homo sapiens
Source: TFLink, small- and large-scale evidence

Targets, continued:
MTFR1L, MTFR2, MTG1, MTG2, MTHFD2, MTHFS, MTHFSD, MTIF2, MTLN, MTMR1, MTMR12, MTMR4, MTRES1, MTRF1L, MTRFR, MTSS2, MTTP, MTURN, MTX1, MUC1, MUL1, MUS81, MVB12A, MVP, MXD1,
MXD3, MXI1, MXRA7, MYADM, MYBBP1A, MYBL1, MYC, MYCBP, MYCBP2, MYG1, MYH11, MYL12A, MYL12B, MYL5, MYL6, MYL6B, MYMK, MYNN, MYO15A, MYO15B, MYO18A, MYO19, MYO1B, MYO1C, MYO1H,
MYO5A, MYO9B, MYOM3, MYORG, MYPN, MYPOP, MYRF, MZB1, MZF1, MZT2A, N4BP1, N4BP2, N4BP3, NAA25, NAA35, NAA38, NAA60, NAA80, NAALADL2, NAB1, NAB2, NACA, NACC1, NACC2, NADK,
NADK2, NADSYN1, NAE1, NAF1, NAGK, NAGLU, NALCN, NAMPT, NANOS3, NANS, NAP1L1, NAPEPLD, NAPRT, NARF, NASP, NAT10, NATD1, NAV2, NAXD, NAXE, NBEAL1, NBEAL2, NBL1, NBN, NCAN,
NCAPD2, NCAPH, NCBP1, NCBP2, NCBP2AS2, NCBP3, NCDN, NCK1, NCKIPSD, NCLN, NCOA1, NCOA2, NCOA3, NCOA6, NCOA7, NCOR1, NCOR2, NCSTN, NDC1, NDRG1, NDRG4, NDST1, NDST2, NDUFA12, NDUFA2,
NDUFA3, NDUFAB1, NDUFAF1, NDUFAF3, NDUFAF4, NDUFAF6, NDUFB10, NDUFB11, NDUFB2, NDUFB3, NDUFB4, NDUFB6, NDUFB7, NDUFC2, NDUFC2-KCTD14, NDUFS3, NDUFS6, NDUFS7, NDUFV3, NECAB3, NECAP1, NECAP2, NECTIN2, NEDD1, NEDD4,
NEDD4L, NEIL1, NEK11, NEK4, NEK6, NEK7, NEK8, NELFA, NELFB, NELFCD, NEMP1, NEMP2, NES, NETO2, NEU1, NEU3, NEURL1B, NEURL2, NEURL4, NFAT5, NFATC3, NFE2L1, NFE2L2, NFE2L3, NFIA,
NFIB, NFIC, NFIL3, NFKB2, NFKBIA, NFKBID, NFS1, NFYB, NFYC, NGLY1, NGRN, NHEJ1, NHS, NIBAN2, NIBAN3, NICN1, NICOL1, NID2, NINJ2, NINL, NIP7, NIPA1, NIPA2, NIPAL1, NIPBL,
NIPSNAP1, NIT1, NKAIN1, NKD2, NKIRAS1, NKIRAS2, NKPD1, NLE1, NLGN3, NLK, NLRC5, NLRP1, NLRX1, NME1, NME2, NME3, NME4, NME6, NMRAL1, NMRK1, NMT1, NMT2, NNMT, NOC2L, NOC4L,
NOCT, NOD1, NOG, NOL11, NOL12, NOL3, NOL4L, NOL6, NOL7, NOL8, NOL9, NOLC1, NOM1, NOP16, NOP2, NOP53, NOP56, NOSIP, NOTCH1, NOTUM, NOXA1, NOXO1, NPAS1, NPB, NPLOC4,
NPM3, NPR2, NPR3, NPRL2, NPRL3, NPTN, NPTX1, NPW, NQO2, NR1D2, NR1H3, NR2C1, NR2C2, NR2C2AP, NR2F1, NR2F2, NR2F6, NR3C1, NR4A1, NR4A2, NR4A3, NR6A1, NRAS, NREP, NRF1,
NRG4, NRIP1, NRM, NSA2, NSD1, NSD2, NSD3, NSFL1C, NSG2, NSL1, NSMAF, NSMCE4A, NSMF, NSRP1, NSUN2, NSUN4, NSUN5, NSUN6, NT5C, NT5C2, NT5C3A, NT5DC1, NTF4, NTHL1, NTRK1,
NTRK3, NTSR1, NUB1, NUBP1, NUBP2, NUCB1, NUCB2, NUCKS1, NUDCD1, NUDCD2, NUDT16L1, NUDT17, NUDT21, NUDT22, NUDT5, NUF2, NUFIP2, NUMBL, NUP107, NUP153, NUP214, NUP42, NUP43, NUP50, NUP54,
NUP62, NUP85, NUP88, NUS1, NUTF2, NVL, NXF1, NXNL2, NYAP1, OAF, OAS3, OAZ1, OAZ3, OBSCN, OBSCN-AS1, OBSL1, OCEL1, ODAD1, ODC1, OGA, OGFOD2, OGFOD3, OGG1, OGT, OLFM2,
OLFML2A, OLR1, OMA1, OPA3, OPRL1, ORAI1, ORAI3, ORC3, ORC6, ORMDL1, OSBP2, OSBPL10, OSBPL2, OSBPL5, OSBPL6, OSGEPL1, OSGIN1, OSM, OSMR, OSR2, OSTC, OSTF1, OTOP2, OTUB1, OTUD6B,
OTUD7B, OTX1, OXLD1, OXSM, P2RX4, P2RX5, P2RY6, P3H4, P4HA1, P4HTM, PA2G4, PAAT, PABIR1, PABPC1, PABPC1L, PABPC4, PABPN1, PACSIN2, PACSIN3, PADI4, PAF1, PAFAH1B3, PAFAH2, PAIP1, PAIP2,
PAK4, PALB2, PALLD, PALM, PALMD, PAM16, PAN2, PANK1, PANK2, PANK3, PANK4, PANO1, PAPLN, PAQR4, PAQR7, PARD3, PARD3B, PARK7, PARN, PARP1, PARP10, PARP12, PARP16, PARP2, PARP3,
PARP6, PASK, PATZ1, PAWR, PAX8, PAX9, PAXBP1, PAXIP1, PBX1, PBX2, PBXIP1, PC, PCBD2, PCBP2, PCBP4, PCCA, PCCB, PCF11, PCGF1, PCGF6, PCID2, PCIF1, PCK2, PCLAF, PCMT1,
PCMTD1, PCNT, PCNX1, PCNX2, PCNX3, PCOLCE2, PCSK4, PCSK7, PCSK9, PCYOX1L, PCYT1A, PCYT2, PDCD2, PDCD2L, PDCD5, PDCD6, PDE10A, PDE1C, PDE2A, PDE3A, PDE3B, PDE4A, PDE4B, PDE4C, PDE4D,
PDE4DIP, PDE6D, PDE6G, PDE7A, PDF, PDGFB, PDGFRB, PDHX, PDK3, PDLIM1, PDLIM2, PDLIM4, PDLIM7, PDP1, PDPK1, PDRG1, PDS5B, PDSS1, PDXDC1, PDXP, PDZD11, PEAK1, PEAR1, PEBP1, PECR,
PEG10, PELI1, PEMT, PEPD, PER1, PER3, PET117, PEX1, PEX10, PEX11B, PEX14, PEX26, PEX3, PEX5, PFAS, PFDN2, PFDN4, PFDN5, PFKFB2, PFKFB3, PFKFB4, PFKL, PFKM, PFKP, PGAM1,
PGAM2, PGAM5, PGAP1, PGAP6, PGBD2, PGBD3, PGGT1B, PGM1, PGP, PGPEP1, PHACTR1, PHAX, PHF1, PHF10, PHF11, PHF12, PHF19, PHF20L1, PHF21A, PHF23, PHF3, PHF8, PHIP, PHKA2, PHKB,
PHKG1, PHKG2, PHLDA1, PHLDA2, PHLDA3, PHLDB1, PHLDB2, PHLPP1, PHPT1, PHRF1, PHTF1, PHYH, PHYHD1, PHYHIP, PI4K2A, PIANP, PIAS1, PIAS3, PIDD1, PIERCE1, PIERCE2, PIEZO1, PIEZO2, PIGB, PIGBOS1,
PIGC, PIGG, PIGL, PIGO, PIGP, PIGQ, PIH1D1, PIK3C2A, PIK3R2, PIK3R3, PIKFYVE, PILRA, PIM1, PIM2, PIM3, PIN1, PIN4, PINX1, PIP4P1, PIP5KL1, PIPOX, PISD, PITPNA, PITPNB, PITPNC1,
PITPNM3, PITX1, PITX3, PJA2, PKD1, PKD2L2, PKDCC, PKM, PKMYT1, PKN1, PKN3, PKNOX1, PKP3, PKP4, PLA2G15, PLA2G4B, PLA2G4C, PLA2G6, PLAAT3, PLAGL2, PLAUR, PLBD2, PLCXD1, PLD1, PLD2,
PLD3, PLEC, PLEKHA1, PLEKHA7, PLEKHB2, PLEKHF2, PLEKHG2, PLEKHG4, PLEKHH3, PLEKHJ1, PLEKHM1, PLEKHM3, PLEKHN1, PLEKHO2, PLIN3, PLIN4, PLIN5, PLK1, PLK2, PLK5, PLLP, PLOD1, PLOD2, PLOD3, PLPBP,
PLPP5, PLPPR2, PLS3, PLSCR3, PLXDC1, PLXNA2, PLXNB3, PLXND1, PMEL, PMF1, PMM1, PMP22, PMPCB, PMS1, PMS2, PNISR, PNKP, PNMA1, PNP, PNPLA2, PNPLA4, PNPLA5, PNPLA6, PNRC1, PNRC2,
POC1B, PODNL1, PODXL2, POFUT1, POFUT4, POGK, POGLUT1, POGZ, POLA2, POLB, POLD1, POLD2, POLD3, POLDIP3, POLE3, POLG, POLG2, POLM, POLR1G, POLR1H, POLR2A, POLR2C, POLR2E, POLR2H, POLR2I,
POLR2J, POLR2J3, POLR2L, POLR3C, POLR3D, POLR3E, POLR3G, POLR3K, POLRMT, POM121, POM121C, POMGNT1, POMT2, POMZP3, PON1, PON2, POP5, POR, PORCN, POU6F1, PPAN, PPARA, PPEF1, PPFIA1, PPFIA2,
PPFIA3, PPFIA4, PPHLN1, PPIA, PPIB, PPIF, PPIL3, PPIL6, PPIP5K2, PPM1A, PPM1G, PPM1L, PPM1M, PPM1N, PPOX, PPP1CA, PPP1CC, PPP1R10, PPP1R11, PPP1R12B, PPP1R12C, PPP1R13B, PPP1R13L, PPP1R15A, PPP1R15B,
PPP1R16A, PPP1R18, PPP1R26, PPP1R37, PPP1R3E, PPP1R7, PPP1R9A, PPP1R9B, PPP2R1A, PPP2R1B, PPP2R3B, PPP2R3C, PPP2R5A, PPP4C, PPP4R2, PPP4R3A, PPP5C, PPP5D1P, PPP6R1, PPP6R2, PPP6R3, PPT2, PRADC1, PRAP1, PRC1,
PRCC, PRCP, PRDM10, PRDM11, PRDM4, PRDX1, PRDX2, PRDX4, PRDX6, PRELID1, PRELP, PREP, PREPL, PREX1, PRH1, PRICKLE3, PRICKLE4, PRIM2, PRKAB2, PRKACA, PRKACB, PRKAG1, PRKAG2, PRKAR1A, PRKCD,
PRKCE, PRKCH, PRKCI, PRKD2, PRKD3, PRKDC, PRKRA, PRKRIP1, PRMT1, PRMT2, PRMT2IP, PRMT3, PRMT5, PRMT6, PRMT7, PROB1, PROC, PROCA1, PRORP, PROSER2, PROSER3, PRPF18, PRPF3, PRPF31, PRPF40A,
PRPF40B, PRPF6, PRPSAP1, PRPSAP2, PRR11, PRR12, PRR14, PRR22, PRR25, PRR3, PRR4, PRR5, PRR5-ARHGAP8, PRR7, PRRC2B, PRRG2, PRRT1, PRRT2, PRRT3, PRSS16, PRSS21, PRSS23, PRSS27, PRSS53, PRSS56,
PRTFDC1, PRTG, PRUNE1, PSAT1, PSCA, PSD, PSD3, PSENEN, PSIP1, PSKH1, PSMA1, PSMA3, PSMA4, PSMA5, PSMA6, PSMA7, PSMB10, PSMB3, PSMB5, PSMB7, PSMB8, PSMB9, PSMC2, PSMC3IP, PSMD1,
PSMD2, PSMD3, PSMD6, PSMD9, PSME2, PSMF1, PSMG1, PSMG2, PSMG3, PSMG4, PSPH, PSPN, PSTK, PTAR1, PTBP1, PTBP3, PTCD1, PTCH1, PTDSS2, PTEN, PTGER4, PTGES2, PTGES3, PTGES3L, PTGFR,
PTK2, PTMA, PTMS, PTOV1, PTP4A1, PTP4A2, PTPA, PTPMT1, PTPN1, PTPN11, PTPN18, PTPN21, PTPN23, PTPN4, PTPN6, PTPRA, PTPRCAP, PTPRF, PTPRS, PTRH1, PTS, PUF60, PURA, PURB, PUSL1,
PVR, PWWP2B, PWWP3A, PXDC1, PXK, PXMP4, PXN, PXT1, PXYLP1, PYCR2, PYCR3, PYGM, PYGO2, PYM1, PYROXD2, QNG1, QSOX1, QTGAL, QTMAN, R3HCC1, R3HCC1L, R3HDM4, RAB11A, RAB11B, RAB11FIP1,
RAB11FIP2, RAB11FIP3, RAB12, RAB14, RAB17, RAB1B, RAB24, RAB26, RAB27A, RAB28, RAB29, RAB2B, RAB34, RAB35, RAB3IL1, RAB40A, RAB42, RAB43, RAB44, RAB4A, RAB4B, RAB5B, RAB7B, RABAC1, RABEP1,
RABEP2, RABEPK, RABGAP1, RABGAP1L, RABGEF1, RABGGTA, RABGGTB, RABIF, RABL2B, RABL6, RACK1, RAD1, RAD17, RAD21, RAD23A, RAD23B, RAD50, RAD51C, RAD51D, RAD52, RAD9A, RAD9B, RAG1, RAI1, RALGDS,
RANBP1, RANBP10, RANBP3, RANBP9, RANGAP1, RANGRF, RAP2B, RAPGEF1, RAPGEF2, RAPGEF6, RARA, RARB, RARG, RARS1, RARS2, RASA1, RASAL1, RASAL2, RASD1, RASGRP3, RASIP1, RASSF4, RASSF5, RAVER1, RBBP5,
RBFOX2, RBKS, RBL1, RBM10, RBM14, RBM15, RBM15B, RBM17, RBM18, RBM23, RBM25, RBM26, RBM3, RBM39, RBM4, RBM45, RBM47, RBM48, RBM4B, RBM7, RBMS1, RBMX, RBPJ, RBSN, RC3H2,
RCBTB2, RCC1, RCC1L, RCC2, RCCD1, RCE1, RCL1, RCN1, RCOR1, RCOR3, RDH5, RDX, RECK, RECQL4, REEP4, REL, RELA, RELB, RELL2, RELT, REPIN1, RERE, REX1BD, REXO1, REXO2,
REXO4, REXO5, RFC1, RFC4, RFC5, RFESD, RFFL, RFK, RFNG, RFX1, RFXANK, RGL2, RGMB, RGS10, RGS19, RGS2, RGS5, RHBDD2, RHBDD3, RHBDF1, RHBDF2, RHBDL1, RHEB, RHNO1, RHOB,
RHOBTB1, RHOBTB2, RHOC, RHOD, RHOF, RHOG, RHOQ, RHOT2, RHOV, RIBC1, RIC8A, RICTOR, RILP, RILPL1, RILPL2, RIMKLB, RIN1, RIN2, RING1, RINT1, RIOK1, RIPK1, RIPK2, RIPOR1, RIT1,
RITA1, RLIG1, RMC1, RMDN1, RMDN2, RMDN3, RMI1, RMND5B, RNASE11, RNASE4, RNASEH2B, RNASEK, RNASEK-C17orf49, RNF115, RNF123, RNF130, RNF135, RNF14, RNF141, RNF145, RNF167, RNF185, RNF187, RNF19A, RNF19B,
RNF207, RNF213, RNF214, RNF224, RNF225, RNF24, RNF38, RNF39, RNF40, RNF44, RNF6, RNF7, RNH1, RNPC3, RNPEP, RNPEPL1, RNPS1, ROCK2, ROGDI, ROM1, ROPN1L, ROR2, RORC, RP1L1, RP9,
RPA1, RPA3, RPAP2, RPF2, RPGR, RPL10, RPL10A, RPL11, RPL13, RPL13A, RPL14, RPL15, RPL17, RPL17-C18orf32, RPL18, RPL22, RPL22L1, RPL23, RPL23A, RPL24, RPL26, RPL26L1, RPL27A, RPL28, RPL29,
RPL3, RPL31, RPL35, RPL35A, RPL36, RPL36A, RPL36A-HNRNPH2, RPL37, RPL38, RPL4, RPL5, RPL6, RPL7A, RPL7L1, RPL8, RPLP0, RPLP1, RPN1, RPP14, RPP21, RPP25L, RPP38, RPRD2, RPRM, RPS14,
RPS15, RPS15A, RPS16, RPS17, RPS18, RPS19, RPS2, RPS20, RPS21, RPS23, RPS24, RPS26, RPS3A, RPS4X, RPS5, RPS6, RPS6KB1, RPS6KL1, RPS7, RPS8, RPS9, RPTOR, RPUSD3, RRAGB, RRAGC,
RRAS, RRM2, RRN3, RRP15, RRP36, RRP8, RRP9, RRS1, RS1, RSAD1, RSF1, RSL24D1, RSPH14, RSRC1, RSRP1, RTBDN, RTEL1, RTEL1-TNFRSF6B, RTL10, RTL8C, RTN2, RTN4, RTN4R, RTN4RL2, RTTN,
RUFY1, RUFY2, RUNX1, RUSC1, RUSC2, RUSF1, RWDD1, RWDD2A, RYBP, RYK, RYR1, RYR3, S100A1, S100A11, S100A13, S100A14, S100A16, S100A2, S100A4, S100A5, S100A6, S100A9, S100PBP, SAC3D1, SACK1A,
SACK1B, SACK1D, SACK1E, SACK1G, SACK1H, SACM1L, SAE1, SAFB, SAFB2, SALL4, SAMD10, SAMD11, SAMD13, SAMD4B, SAMD8, SAMM50, SAP30, SAR1B, SARM1, SARS2, SART1, SAT1, SAT2, SAV1, SAXO5,
SBF2, SBNO2, SCAF1, SCAF11, SCAF8, SCAMP1, SCAMP3, SCAMP4, SCAMP5, SCAND1, SCAND3, SCAP, SCARB1, SCD, SCFD1, SCHIP1, SCML1, SCML2, SCN1A, SCN1B, SCNM1, SCNN1A, SCNN1D, SCO1, SCO2,
SCP2, SCRIB, SCRN2, SCYL1, SCYL3, SDC4, SDCBP, SDHAF2, SDHAF3, SDHD, SDR39U1, SEC11A, SEC11C, SEC13, SEC14L1, SEC14L2, SEC16A, SEC22B, SEC24B, SEC24C, SEC31A, SEC61A1, SEC61A2, SEC61G, SECISBP2,
SECISBP2L, SECTM1, SEH1L, SELENOH, SELENOI, SELENOO, SELENOS, SELENOW, SELPLG, SEM1, SEMA3B, SEMA3C, SEMA3F, SEMA4B, SEMA4C, SEMA6B, SEMA7A, SENP1, SENP2, SENP3, SEPHS1, SEPTIN1, SEPTIN10, SEPTIN2, SEPTIN7,
SEPTIN9, SERAC1, SERBP1, SERF2, SERHL2, SERINC4, SERP1, SERPINB6, SERPINH1, SERTAD2, SERTAD3, SET, SETBP1, SETD1A, SETD1B, SETD4, SETD5, SETD6, SETMAR, SEZ6, SF3A2, SF3A3, SF3B3, SF3B6, SFR1,
SFXN4, SFXN5, SGCE, SGK1, SGK3, SGMS1, SGO2, SGPL1, SGPP1, SGSH, SGSM1, SGSM2, SGSM3, SH2B1, SH2B2, SH2D2A, SH2D3A, SH2D5, SH2D6, SH3BGRL3, SH3BP1, SH3BP5, SH3D19, SH3GL1, SH3GL2,
SH3KBP1, SH3PXD2B, SH3RF3, SH3TC1, SHANK1, SHARPIN, SHBG, SHC1, SHC4, SHD, SHF, SHFL, SHKBP1, SIAE, SIAH1, SIAH2, SIDT2, SIGIRR, SIGLEC1, SIL1, SIN3A, SINHCAF, SIPA1, SIPA1L1, SIPA1L3,
SIRT1, SIRT6, SIRT7, SIVA1, SIX4, SIX5, SKIDA1, SKIL, SLBP, SLC10A3, SLC12A2, SLC12A4, SLC12A6, SLC12A9, SLC15A3, SLC16A1, SLC16A3, SLC16A5, SLC17A5, SLC19A1, SLC1A5, SLC1A6, SLC20A1, SLC22A15, SLC23A1,
SLC24A1, SLC25A1, SLC25A10, SLC25A11, SLC25A13, SLC25A15, SLC25A17, SLC25A19, SLC25A20, SLC25A22, SLC25A23, SLC25A24, SLC25A28, SLC25A32, SLC25A35, SLC25A39, SLC25A42, SLC25A43, SLC25A45, SLC25A5, SLC25A6, SLC26A11, SLC26A6, SLC27A3, SLC27A4,
SLC27A5, SLC29A3, SLC2A1, SLC2A11, SLC2A4RG, SLC30A7, SLC30A9, SLC33A1, SLC34A3, SLC35A1, SLC35A2, SLC35A3, SLC35A4, SLC35A5, SLC35B1, SLC35B2, SLC35D2, SLC35E1, SLC35E2B, SLC35E3, SLC35F2, SLC35F3, SLC35F5, SLC35H1, SLC36A4,
SLC38A1, SLC38A10, SLC38A2, SLC38A3, SLC39A1, SLC39A13, SLC39A3, SLC39A5, SLC39A7, SLC3A2, SLC43A1, SLC43A2, SLC43A3, SLC44A1, SLC44A2, SLC45A4, SLC46A1, SLC4A1, SLC4A11, SLC4A2, SLC4A7, SLC4A8, SLC50A1, SLC52A2, SLC5A5,
SLC5A6, SLC60A2, SLC61A1, SLC67A1, SLC6A20, SLC6A6, SLC6A8, SLC6A9, SLC71A1, SLC75A1, SLC7A2, SLC7A5, SLC7A6, SLC7A6OS, SLC8B1, SLC9A1, SLC9A5, SLC9B1, SLC9D1, SLF1, SLF2, SLFNL1, SLITRK5, SLTM, SLX9,
SMAD2, SMAD3, SMAD5, SMAD6, SMAD7, SMAGP, SMARCA2, SMARCA4, SMARCC1, SMARCD1, SMC1A, SMCHD1, SMCO4, SMDT1, SMG8, SMG9, SMIM12, SMIM13, SMIM14, SMIM29, SMIM7, SMIM8, SMPD2, SMPD4, SMTN,
SMYD3, SMYD4, SNAI1, SNAP23, SNAP47, SNAPC1, SNAPC4, SNAPC5, SNF8, SNIP1, SNN, SNPH, SNRNP200, SNRNP25, SNRNP27, SNRNP48, SNRPA1, SNRPB, SNRPB2, SNRPC, SNRPD1, SNRPD3, SNRPE, SNRPG, SNTB2,
SNUPN, SNX1, SNX12, SNX14, SNX15, SNX16, SNX19, SNX29, SNX3, SNX30, SNX9, SOCS2, SOCS3, SOCS5, SOCS7, SOD1, SOD2, SOHLH2, SON, SORBS1, SORBS3, SOS1, SOS2, SOWAHC, SOX12,
SOX15, SOX18, SOX7, SP110, SP2, SP3, SPA17, SPACA4, SPAG1, SPAG4, SPAG5, SPAG7, SPAG8, SPAG9, SPATA2, SPATA20, SPATS2, SPCS1, SPDEF, SPDYA, SPEF1, SPEG, SPEM1, SPESP1, SPG7,
SPHK1, SPHK2, SPIN1, SPIN3, SPINT2, SPIRE2, SPNS2, SPOCD1, SPOCK1, SPOCK2, SPON2, SPOP, SPOPL, SPOUT1, SPPL2A, SPPL2C, SPPL3, SPRED1, SPRED2, SPRED3, SPRY1, SPRYD4, SPRYD7, SPSB2, SPSB3,
SPTAN1, SPTBN2, SPTBN4, SPTBN5, SPTSSA, SQSTM1, SRA1, SRC, SRCAP, SRCIN1, SRD5A1, SRD5A3, SREBF1, SREBF2, SREK1, SREK1IP1, SRI, SRM, SRP54, SRP68, SRPK1, SRPK2, SRPK3, SRPRB, SRRM2,
SRRM3, SRRT, SRSF10, SRSF11, SRSF2, SRSF3, SRSF4, SRSF5, SRSF7, SRXN1, SS18, SS18L1, SS18L2, SSBP1, SSBP2, SSBP3, SSBP4, SSC4D, SSC5D, SSH2, SSH3, SSR1, SSRP1, SSU72, SSUH2,
SSX2IP, ST14, ST20, ST3GAL2, ST3GAL3, ST3GAL4, ST6GAL1, ST6GALNAC2, ST6GALNAC6, STAB1, STAG1, STAM2, STAP2, STARD3NL, STARD7, STARD9, STAT3, STAT5A, STAT5B, STAT6, STAU1, STEAP4, STEEP1, STIL, STIP1,
STK10, STK17A, STK25, STK26, STK32C, STK38L, STK40, STMN1, STMN3, STMP1, STN1, STOM, STOML1, STOML2, STPG3, STRA6, STRADA, STRBP, STRIP2, STRN3, STT3B, STUB1, STX10, STX16, STX16-NPEPL1,
STX18, STX3, STX5, STX8, STXBP2, STXBP3, STXBP5, STYX, STYXL1, SUCLA2, SUGCT, SUGT1, SULT2B1, SULT6B1, SUMF2, SUMO2, SUN2, SUOX, SUPT16H, SUPT3H, SUPT4H1, SUPT5H, SUPV3L1, SURF1, SURF2,
SURF6, SUSD3, SUV39H1, SVBP, SVIL, SWSAP1, SYAP1, SYBU, SYCE2, SYDE2, SYMPK, SYN1, SYNC, SYNCRIP, SYNE1, SYNE2, SYNGAP1, SYNGR2, SYNGR3, SYNGR4, SYNJ1, SYNPO, SYNPO2L, SYNRG, SYP,
SYS1, SYS1-DBNDD2, SYT12, SYT17, SYT7, SYTL1, SZRD1, TAB1, TACO1, TADA1, TAF10, TAF11, TAF15, TAF1D, TAF2, TAF3, TAF4, TAF5, TAF5L, TAF6, TAF6L, TAF9, TAFA2, TAFAZZIN, TAGLN,
TAGLN2, TALDO1, TAMM41, TANGO2, TAOK1, TAOK2, TAOK3, TAP2, TAPT1, TARBP2, TARS1, TARS2, TAS1R1, TAS1R3, TAS2R14, TATDN3, TAX1BP1, TAX1BP3, TBC1D10A, TBC1D10C, TBC1D13, TBC1D14, TBC1D17, TBC1D19, TBC1D23,
TBC1D25, TBC1D31, TBC1D4, TBC1D9, TBC1D9B, TBCB, TBCCD1, TBCD, TBK1, TBL1X, TBL1XR1, TBL3, TBPL1, TBX1, TBX3, TBX6, TBXA2R, TCEA1, TCEA2, TCEAL1, TCERG1, TCF12, TCF25, TCF3, TCF7L2,
TCP1, TCTN3, TDP1, TDRD3, TDRD7, TEAD1, TEAD2, TEAD3, TEDC1, TEDC2, TEFM, TEKTIP1, TENT2, TENT4A, TENT5B, TEP1, TERB1, TERF2IP, TESC, TESMIN, TET2, TEX14, TEX2, TEX22, TEX261,
TEX264, TEX30, TEX38, TFAM, TFAP2A, TFAP2C, TFAP4, TFB1M, TFB2M, TFCP2, TFDP1, TFEB, TFG, TFPT, TGFBR1, TGFBR3, TGFBR3L, TGIF1, TGS1, THADA, THAP2, THAP3, THAP7, THAP9, THBS3,
THEM4, THEM6, THOC1, THOC2, THOC5, THOC6, THRB, THSD4, THUMPD1, THUMPD2, THUMPD3, TIA1, TIFA, TIGAR, TIGD1, TIGD2, TIGD3, TIGD5, TIGD6, TIMCC, TIMELESS, TIMM10, TIMM13, TIMM17A, TIMM21,
TIMM22, TIMM23, TIMM29, TIMM8B, TIMM9, TIMMDC1, TIMP1, TINAGL1, TINCR, TINF2, TIPARP, TIPE1, TIPIN, TJAP1, TJP3, TK2, TKFC, TKT, TLCD1, TLCD2, TLCD3A, TLCD3B, TLE2, TLE3, TLE4,
TLE5, TLE6, TLK2, TLL1, TLN1, TLNRD1, TLX3, TM2D1, TM4SF1, TM7SF2, TM9SF1, TM9SF2, TMA16, TMC4, TMC6, TMC8, TMCO1, TMED1, TMED5, TMEM101, TMEM106B, TMEM11, TMEM115, TMEM117, TMEM119,
TMEM120A, TMEM120B, TMEM121, TMEM125, TMEM126A, TMEM129, TMEM132A, TMEM134, TMEM135, TMEM138, TMEM139, TMEM143, TMEM147, TMEM14B, TMEM14C, TMEM150A, TMEM160, TMEM161A, TMEM167B, TMEM169, TMEM179B, TMEM183A, TMEM184A, TMEM184B, TMEM185B,
TMEM187, TMEM190, TMEM200B, TMEM209, TMEM216, TMEM222, TMEM223, TMEM230, TMEM231, TMEM237, TMEM242, TMEM243, TMEM248, TMEM250, TMEM253, TMEM254, TMEM259, TMEM260, TMEM267, TMEM268, TMEM35B, TMEM37, TMEM38A, TMEM39A, TMEM40,
TMEM41A, TMEM42, TMEM43, TMEM44, TMEM51, TMEM52B, TMEM63A, TMEM64, TMEM68, TMEM69, TMEM70, TMEM87B, TMEM8B, TMEM9, TMEM91, TMEM9B, TMF1, TMPO, TMPRSS6, TMPRSS9, TMSB10, TMSB4X, TMT1A, TMTC1, TMUB2,
TMX4, TNFAIP8, TNFRSF10A, TNFRSF13C, TNFRSF1A, TNFRSF6B, TNFSF13, TNIP1, TNIP2, TNK2, TNNC1, TNNT2, TNPO1, TNPO2, TNRC18, TNRC6A, TNRC6B, TNS2, TNS3, TOB1, TOB2, TOGARAM2, TOM1, TOMM20, TOMM22,
TOMM40, TOMM6, TOMM70, TOP3B, TOPBP1, TOPORS, TOR1AIP2, TOR3A, TOR4A, TOX2, TOX4, TP53BP2, TP53I11, TP53I13, TP53INP2, TPBG, TPCN1, TPD52, TPD52L1, TPD52L2, TPI1, TPK1, TPM1, TPM2, TPM4,
TPRA1, TPRKB, TPRN, TPT1, TRA2B, TRABD, TRABD2A, TRADD, TRAF2, TRAF4, TRAF6, TRAK1, TRAM1, TRAM2, TRANK1, TRAP1, TRAPPC14, TRAPPC2, TRAPPC2B, TRAPPC2L, TRAPPC3, TRAPPC9, TRDMT1, TRERF1, TREX1,
TREX2, TRGJ1, TRIAP1, TRIB1, TRIB3, TRIM11, TRIM17, TRIM25, TRIM26, TRIM28, TRIM29, TRIM3, TRIM32, TRIM37, TRIM39, TRIM41, TRIM44, TRIM45, TRIM46, TRIM47, TRIM52, TRIM56, TRIM65, TRIM69, TRIM7,
TRIM8, TRIOBP, TRIP10, TRIP11, TRIP13, TRIP4, TRIP6, TRIR, TRMT1, TRMT2A, TRMU, TRPC4AP, TRPM2, TRPM6, TRPT1, TRPV4, TSACC, TSC1, TSC22D1, TSC22D4, TSEN15, TSEN54, TSFM, TSGA10, TSHZ2,
TSKU, TSLIG3B, TSNAX, TSNAXIP1, TSPAN10, TSPAN16, TSPAN17, TSPAN31, TSPAN4, TSPAN9, TSPO, TSPYL1, TSR1, TSR2, TSR3, TSSC4, TSSK3, TST, TTC16, TTC17, TTC28, TTC3, TTC32, TTC33, TTC39C,
TTC4, TTC5, TTC6, TTC9C, TTI2, TTL, TTLL11, TTLL3, TTLL8, TTPAL, TTYH1, TTYH3, TUBA1B, TUBA1C, TUBA4A, TUBA4B, TUBB, TUBB2A, TUBB3, TUBB4B, TUBGCP3, TUBGCP4, TUBGCP5, TUBGCP6, TUFM,
TULP1, TULP3, TUSC1, TUSC2, TUT1, TUT4, TVP23B, TXLNA, TXN, TXN2, TXNDC11, TXNDC12, TXNDC17, TXNDC5, TXNDC9, TXNIP, TXNL1, TXNRD1, TXNRD2, TYK2, TYMS, TYROBP, TYSND1, TZMP1, U2AF1L4,
U2AF2, U2SURP, UAP1, UBA1, UBA2, UBA52, UBAC2, UBALD1, UBAP2, UBAP2L, UBB, UBC, UBE2B, UBE2C, UBE2D2, UBE2D3, UBE2D4, UBE2I, UBE2J2, UBE2L3, UBE2M, UBE2O, UBE2Q1, UBE2Q2, UBE2S,
UBE2V1, UBE2Z, UBE3A, UBE3C, UBFD1, UBL3, UBL4A, UBL5, UBN1, UBP1, UBQLN1, UBQLN2, UBTF, UBXN1, UBXN2B, UBXN6, UBXN8, UCK2, UCKL1, UCP2, UFC1, UFSP1, UGGT2, UGP2, UIMC1,
ULK3, UMAD1, UNC119, UNC119B, UNC13A, UNC13D, UNC45A, UNC93B1, UNG, UNK, UNKL, UPF1, UPF3A, UPK3BL1, UPP1, UQCC3, UQCC6, UQCR11, UQCRH, URB1, URB2, URGCP, UROD, USB1, USE1,
USF1, USF2, USF3, USH1G, USP1, USP13, USP15, USP21, USP22, USP30, USP32, USP34, USP35, USP36, USP38, USP39, USP40, USP47, USP48, USP53, USP6, USP6NL, USP8, USPL1, UST,
UTP18, UTP3, UTP4, UTS2B, VAMP4, VAPA, VAPB, VARS1, VARS2, VASN, VASP, VAV1, VAV2, VAV3, VCP, VDAC1, VDAC2, VEGFA, VEZF1, VGF, VHL, VIM, VMP1, VPREB3, VPS13B,
VPS13D, VPS18, VPS25, VPS28, VPS29, VPS33A, VPS35, VPS37B, VPS37C, VPS37D, VPS45, VPS4A, VPS50, VPS51, VPS52, VPS54, VPS72, VPS9D1, VRK2, VSIG10, VSTM2L, VTA1, VTI1B, VTN, VWA7,
VWA8, VXN, WASHC2C, WASL, WBP1, WBP1L, WBP4, WDFY1, WDFY2, WDR11, WDR12, WDR13, WDR24, WDR27, WDR31, WDR36, WDR37, WDR38, WDR4, WDR43, WDR44, WDR45, WDR46, WDR54, WDR55,
WDR5B, WDR6, WDR64, WDR70, WDR73, WDR74, WDR81, WDR83, WDR83OS, WDR90, WEE1, WFDC3, WFIKKN1, WHR1, WHRN, WIPF2, WIZ, WLS, WNK1, WNK4, WNT2B, WNT5A, WRAP53, WRNIP1, WSCD2,
WWC1, WWTR1, XBP1, XIAP, XPO1, XPOT, XRCC1, XRCC3, XRN1, XTBD1, XXYLT1, XYLT2, YAF2, YARS1, YARS2, YBEY, YBX1, YEATS2, YIF1B, YIPF2, YJU2, YJU2B, YPEL3, YTHDF1, YWHAE,
YWHAH, YWHAZ, YY1, YY1AP1, ZBED1, ZBED3, ZBED4, ZBED5, ZBED8, ZBED8L, ZBTB1, ZBTB11, ZBTB12, ZBTB14, ZBTB2, ZBTB20, ZBTB22, ZBTB25, ZBTB32, ZBTB34, ZBTB35, ZBTB37, ZBTB38, ZBTB39, ZBTB4,
ZBTB40, ZBTB42, ZBTB43, ZBTB44, ZBTB45, ZBTB5, ZBTB6, ZBTB7A, ZBTB7B, ZBTB9, ZC2HC1C, ZC3H10, ZC3H12A, ZC3H12D, ZC3H14, ZC3H18, ZC3H3, ZC3H4, ZC3H6, ZC3H7A, ZCCHC17, ZCCHC2, ZCCHC3, ZCCHC4, ZCCHC7,
ZCCHC9, ZCWPW1, ZDHHC11, ZDHHC11B, ZDHHC12, ZDHHC14, ZDHHC23, ZDHHC24, ZDHHC3, ZDHHC7, ZDHHC8, ZER1, ZFAND1, ZFAND2A, ZFAND2B, ZFAND4, ZFAND5, ZFAT, ZFC3H1, ZFHX3, ZFP1, ZFP36, ZFP36L1, ZFP36L2, ZFP62,
ZFP64, ZFPM1, ZFTRAF1, ZFX, ZFYVE16, ZFYVE19, ZFYVE21, ZG16, ZGLP1, ZGPAT, ZHX2, ZIC2, ZKSCAN1, ZKSCAN2, ZKSCAN4, ZKSCAN5, ZKSCAN8, ZMIZ2, ZMPSTE24, ZMYM3, ZMYM4, ZMYM6, ZMYND11, ZNF101, ZNF106,
ZNF133, ZNF140, ZNF142, ZNF143, ZNF148, ZNF155, ZNF160, ZNF165, ZNF18, ZNF205, ZNF212, ZNF213, ZNF215, ZNF219, ZNF221, ZNF223, ZNF23, ZNF230, ZNF232, ZNF234, ZNF24, ZNF251, ZNF260, ZNF264, ZNF268,
ZNF274, ZNF276, ZNF280C, ZNF280D, ZNF3, ZNF300, ZNF319, ZNF324, ZNF324B, ZNF331, ZNF335, ZNF337, ZNF33A, ZNF34, ZNF341, ZNF35, ZNF354A, ZNF362, ZNF367, ZNF37A, ZNF383, ZNF384, ZNF385A, ZNF394, ZNF395,
ZNF398, ZNF407, ZNF41, ZNF410, ZNF425, ZNF428, ZNF444, ZNF445, ZNF446, ZNF487, ZNF490, ZNF496, ZNF500, ZNF513, ZNF514, ZNF517, ZNF524, ZNF527, ZNF529, ZNF532, ZNF544, ZNF554, ZNF555, ZNF561, ZNF57,
ZNF575, ZNF579, ZNF580, ZNF581, ZNF584, ZNF585B, ZNF587, ZNF587B, ZNF592, ZNF594, ZNF598, ZNF606, ZNF607, ZNF623, ZNF628, ZNF639, ZNF641, ZNF646, ZNF652, ZNF653, ZNF668, ZNF672, ZNF687, ZNF688, ZNF689,
ZNF692, ZNF696, ZNF697, ZNF70, ZNF706, ZNF721, ZNF740, ZNF746, ZNF747, ZNF749, ZNF76, ZNF764, ZNF768, ZNF77, ZNF770, ZNF771, ZNF775, ZNF777, ZNF782, ZNF783, ZNF787, ZNF789, ZNF791, ZNF8, ZNF805,
ZNF821, ZNF837, ZNF839, ZNF860, ZNF865, ZNF875, ZNF888, ZNFX1, ZNHIT1, ZNHIT2, ZNHIT3, ZNRF1, ZP3, ZRANB2, ZRANB3, ZRSR2, ZSCAN12, ZSCAN16, ZSCAN25, ZSCAN26, ZSCAN29, ZSCAN30, ZSCAN31, ZSWIM3, ZSWIM4,
ZSWIM8, ZSWIM9, ZUP1, ZWILCH, ZYX, ZZEF1, ZZZ3
